SUPT4H1 (Homo sapiens): relations recorded in curated interaction databases

SUPT4H1 interacts with ANXA5 (IntAct/HPRD) [PMID 16169070]; APEX1 (BioGRID) [PMID 28986522]; APP (BioGRID) [PMID 21832049]; ARGLU1 (IntAct) [PMID 30698747]; CCDC71 (BioGRID) [PMID 33961781]; CLPX (HPRD) [PMID 12612062]; CSNK2A1 (BioGRID) [PMID 26344197]; DCPS (BioGRID) [PMID 29478914]; DOK4 (IntAct/BioGRID) [PMID 28514442]; EIF3D (BioGRID) [PMID 26344197]; EIF3E (BioGRID) [PMID 26344197]; EP300 (BioGRID) [PMID 33742100]; ESR2 (BioGRID) [PMID 29509190]; EWSR1 (IntAct/BioGRID) [PMID 20211142]; FGF9 (IntAct/BioGRID) [PMID 28514442]; FOXF2 (BioGRID) [PMID 33961781]; GTF2F2 (BioGRID) [PMID 26344197]; HTATSF1 (HPRD) [PMID 10454543]; LEO1 (BioGRID) [PMID 26344197]; LRIF1 (IntAct/BioGRID) [PMID 21900206]; LRRK2 (IntAct/BioGRID) [PMID 29513927]; MFHAS1 (IntAct/BioGRID) [PMID 29513927]; MOV10 (BioGRID) [PMID 22658674]; MYC (BioGRID) [PMID 36424410]; MYCBP (BioGRID) [PMID 24981860].
SUPT4H1 interacts with NAP1L1 (BioGRID) [PMID 26344197]; NCL (BioGRID) [PMID 26344197]; NELFA (HPRD) [PMID 12612062]; NELFCD (HPRD) [PMID 12612062]; NSG2 (IntAct/BioGRID) [PMID 21900206]; NXF1 (BioGRID) [PMID 22658674]; PAK5 (IntAct/BioGRID) [PMID 28514442]; PDLIM1 (IntAct/BioGRID) [PMID 21900206]; POLR2A (BioGRID) [PMID 26344197]; POLR2F (BioGRID) [PMID 26344197]; POLR2K (BioGRID) [PMID 35271311]; PPP4C (BioGRID) [PMID 24981860]; PXK (BioGRID) [PMID 33961781]; RNF34 (IntAct/BioGRID) [PMID 24981860]; RNGTT (BioGRID) [PMID 27432908, 29395067]; SEM1 (BioGRID) [PMID 35271311]; SMARCA2 (IntAct/BioGRID) [PMID 21653829]; SNRPA (BioGRID) [PMID 35271311]; SNRPC (BioGRID) [PMID 35271311]; SNRPF (BioGRID) [PMID 35271311]; SOCS2 (BioGRID) [PMID 28883622]; SP110 (BioGRID) [PMID 31753913]; SSRP1 (BioGRID) [PMID 35271311]; SUPT5H (IntAct/DIP/BioGRID/HPRD) [PMID 10075709, 10454543, 12612062, 12653964, 12718890, 17404243 and 14 more]; SUPT6H (BioGRID) [PMID 26344197].
SUPT4H1 interacts with TMA16 (IntAct/BioGRID) [PMID 28514442]; TOP1 (BioGRID) [PMID 35271311]; WWP2 (BioGRID) [PMID 31048545]; XRCC5 (HPRD) [PMID 12391174]; YWHAE (IntAct/BioGRID) [PMID 36931259]; YWHAG (IntAct/BioGRID) [PMID 36931259]; YWHAH (IntAct/BioGRID) [PMID 36931259]; YWHAQ (IntAct/BioGRID) [PMID 36931259]; ZMYND8 (BioGRID) [PMID 22939629].
SUPT4H1 is in a complex with SUPT5H (IntAct/CORUM) [PMID 9450929, 10075709, 14681455, 19860741, 26496610, 31123063].